GALNT5 (Homo sapiens): relations recorded in curated interaction databases

GALNT5 interacts with ASGR1 (BioGRID) [PMID 33961781]; BIRC3 (BioGRID) [PMID 30948266]; BRICD5 (BioGRID) [PMID 33961781]; BTNL2 (BioGRID) [PMID 33961781]; C1orf54 (BioGRID) [PMID 33961781]; CBLIF (IntAct/BioGRID) [PMID 28514442, 33961781]; CNTNAP3 (BioGRID) [PMID 33961781]; EXT2 (BioGRID/HPRD) [PMID 10545594]; FBXO2 (BioGRID) [PMID 33961781]; HLA-DRA (BioGRID) [PMID 33961781]; HLA-DRB1 (BioGRID) [PMID 33961781]; ISLR (BioGRID) [PMID 33961781]; NONO (IntAct/BioGRID) [PMID 30021884]; NRG1 (BioGRID) [PMID 33961781]; PDGFRA (BioGRID) [PMID 33961781]; SFTPC (BioGRID) [PMID 33961781]; SLC2A4 (HPRD) [PMID 16396496]; TMEM106A (BioGRID) [PMID 33961781].